# C1QTNF7-AS1

Organism: Homo sapiens
Source: Enrichr library lncHUB lncRNA Co-Expression
Set type: genes whose expression correlates most with the named gene across public RNA-seq samples
Resource: https://amp.pharm.mssm.edu/lnchub/

Genes (100):
PKD2, WDFY1, STX7, MITF, ABL2, EDNRB, RASGRP3, TDRD3, CAPN3, GLB1L, NSG1, GNG12, SLC6A17, SLC24A5, SDCBP, FARP2, WDR81, SOX10, RTTN, SLC15A4, ANXA5, STAM, OSBPL1A, CA14, AMMECR1L,
ALX1, DSTYK, SIRPA, GAPDHS, PLXNC1, ZFYVE16, PAX3, MYEF2, LONRF1, INPP4B, ST3GAL4, GAS2L3, SLC6A15, C10orf90, DIP2C, SGCD, RAB38, BCL2L13, CPEB2, ST3GAL6, IRF4, DUSP3, PMEL, BCL2, SOCS6,
TRPM1, MXI1, ZFYVE26, LRRN4CL, ZFYVE1, GYPC, METTL9, TBC1D16, SPIRE1, VAT1, GPR143, R3HCC1L, TFAP2A, MYO5A, ABCB5, TPP1, AP1S2, VPS26C, HPS5, OSTM1, LZTS1, RENBP, CLCN7, CDK2, HPS4,
TYR, FAM114A2, SNCA, CABLES1, LONP2, PPT2, RHOQ, MFAP3, MLANA, PTPRJ, UBL3, FNIP2, TSPAN10, PIP4P2, GPR137B, P2RX7, SETDB2, ZNF106, RGS20, PARVB, MYO10, GPRIN3, FMN1, RANBP10, ASB11
